# hsa-miR-620

Organism: Homo sapiens
Source: Harmonizome dataset MiRTarBase microRNA Targets
Set type: microRNA
Association: target gene-microRNA associations from low-throughput or high-throughput microRNA targeting studies
Measurement: association by data aggregation

microRNA 620. microRNAs (miRNAs) are short (20-24 nt) non-coding RNAs that are involved in post-transcriptional regulation of gene expression in multicellular organisms by affecting both the stability and translation of mRNAs. miRNAs are transcribed by RNA polymerase II as part of capped and polyadenylated primary transcripts (pri-miRNAs) that can be either protein-coding or non-coding. The primary transcript is cleaved by the Drosha ribonuclease III enzyme to produce an approximately 70-nt stem-loop precursor miRNA (pre-miRNA), which is further cleaved by the cytoplasmic Dicer ribonuclease to generate the mature miRNA and antisense miRNA star (miRNA*) products. The mature miRNA is incorporated into a RNA-induced silencing complex (RISC), which recognizes target mRNAs through imperfect base pairing with the miRNA and most commonly results in translational inhibition or destabilization of the target mRNA. The RefSeq represents the predicted microRNA stem-loop. [provided by RefSeq, Sep 2009] (NCBI Entrez Gene Database, 693205)

Genes (1):
FXN

Link: http://mirtarbase.mbc.nctu.edu.tw/php/detail.php?mirtid=MIRT007231
